Organism: Macaca mulatta
Source: Gene Ontology annotations
Aspect: biological process
Evidence codes: IEA electronic annotation

Genes annotated directly: involved in, IEA (19):
- CENATAC (centrosomal AT-AC splicing factor)
- CHEK2 (checkpoint kinase 2)
- CHMP6 (charged multivesicular body protein 6)
- CSNK2A1 (casein kinase 2 alpha 1)
- CSNK2A2 (casein kinase 2 alpha 2)
- FAF1 (Fas associated factor 1)
- FURIN (furin, paired basic amino acid cleaving enzyme)
- GBA1 (glucosylceramidase beta 1)
- MDM2 (MDM2 proto-oncogene)
- NEDD4 (NEDD4 E3 ubiquitin protein ligase)
- PSMD1 (proteasome 26S subunit, non-ATPase 1)
- PSMD2 (proteasome 26S subunit ubiquitin receptor, non-ATPase 2)
- PSMD3 (proteasome 26S subunit, non-ATPase 3)
- SNF8 (SNF8 subunit of ESCRT-II)
- TMEM9 (transmembrane protein 9)
- VPS35 (VPS35 retromer complex component)
- WDR91 (WD repeat domain 91)
- ZDHHC2 (zinc finger DHHC-type palmitoyltransferase 2)
- ZNF10 (zinc finger protein 10)

Further genes annotated to more specific terms (284):
OAZ1, PSMA4, EGF, PSMA7, SIRT6, TSPAN5, USP14, PKD1, DDRGK1, PSMA1, PSMB3, TIMP2, NELL1, RBX1, EGFR, EGLN2, PYHIN1, MRPS6, HMGCR, PRKN, ERF, SNX33, PSMB4, RCHY1, PSMB5,
ATXN3, TNFAIP3, IFNG, UBQLN2, PSMD14, TGFB1I1, RAD23B, PSEN1, GSK3B, NKD1, TTC36, TIMP4, EDEM2, HSP90AB1, USP19, IL10, SH3RF2, ADGRB1, PSME1, PLK3, SNRNP70, PSMA2, UBE3A, GABARAPL2, RPL5,
TMEM259, FHIT, GIPC1, MTOR, GLMN, MAPK9, SVIP, LRP1, LDLR, NOS2, ASB11, FOXF2, HIPK2, TMF1, PHF20L1, DAB2, AXIN1, L3MBTL3, TIMP3, PABIR3, COMMD1, IL1B, WAC, LOC720054, CCDC6,
CAMLG, VIP, PAQR3, TRAF7, GSK3A, PACSIN3, NRDC, NUDT15, AXIN2, ATP5IF1, OGT, PTK2B, AQP11, DAB2IP, AZIN1, HSPA5, PSMB6, ATG7, PSMA6, PSME3, SORL1, PSME2, KAT2B, USP26, TRIB2,
ECSCR, PML, VCP, HSP90AA1, N4BP1, CSNK1A1, ATP13A2, TAF1, FBXW8, USP8, LRRK2, PSMF1, FBXO2, SGTA, GABARAP, RAD23A, ADRA2A, LAPTM4B, CSNK1E, DDA1, SNX9, PTPN3, A0A5F8ALB9, UBXN1, SIK2,
DVL1, DCAF1, EDEM1, BCAP29, HERPUD1, NSF, NUB1, TSPAN17, FBXW7, TRIM40, SOCS4, DMPK, TMX1, KAT2A, GNA12, RNFT2, DESI1, STK33, DDB1, CTSA, DNAAF4, ADAM8, PSMB1, NKD2, TRIB1,
PSMB7, AKT1, PSMA3, PRMT6, TMTC3, PSMD10, MAD2L2, USP7, RGP1, ANXA2, OPHN1, PSMA8, SGSM3, LAPTM5, RACK1, SNX3, A0A5F8AFT0, CDK1, MSN, EIF3H, STX5, PPEF1, ATRAID, NQO1, CDC20,
PLK2, TRIM39, IRAK3, LAMP3, UFSP2, TNF, MAP1A, ALAD, USP38, RNFT1, SIRT1, SOX17, FOXO1, DTL, DET1, VPS28, UBQLN4, RNF41, KLHL40, COP1, PSMB2, CST3, UBXN2A, PSMA5, CUL4A,
UFL1, PLK1, CBX4, USP25, HSPBP1, CDK5RAP3, TRIB3, TSPAN15, SNCA, PABIR2, OAZ2, CCDC22, MARCHF7, AMER1, C4BPB, NOP53, RNF180, INS, TREM2, USP9X, STYX, GFAP, SOCS5, OSBPL7, USP13,
PARK7, PIN1, SMURF1, TF, PHB1, MDM4, CLU, RPP21, RNF139, LOC705256, FBXL20, SIRT2, AZIN2, TNFRSF1B, FZR1, TLK2, CD81, APOE, PRKACA, FBXO32, GPX1, FMN2, LOC699631, SNX12, EZR,
HFE, USP5, CCAR2, PCSK9, UCHL5, MARCHF2, PIAS1, LATS1, ARAF, MYLIP, SF3B3, PRICKLE1, CDC20B, RAB7A, RHBDF1, NEURL3, OAZ3, RDX, ASB5, RIC1, HAMP, XPO1, BAG6, FLNA, PRKCG,
WDR20, TIMP1, ZER1, ZYG11B, UBQLN1, SEC22B, BAG5, BCAP31, CBFA2T3

GO term: regulation of protein catabolic process
Any process that modulates the frequency, rate or extent of the chemical reactions and pathways resulting in the breakdown of a protein by the destruction of the native, active configuration, with or without the hydrolysis of peptide bonds.
Identifier: GO:0042176
Synonyms: regulation of cellular protein breakdown; regulation of cellular protein catabolic process; regulation of cellular protein catabolism; regulation of cellular protein degradation; regulation of protein breakdown; regulation of protein catabolism
Parent terms: is a regulation of catabolic process; is a regulation of protein metabolic process
Regulates: regulates protein catabolic process
Child terms with annotated genes: regulation of low-density lipoprotein particle receptor catabolic process (5); negative regulation of protein catabolic process (99); positive regulation of protein catabolic process (154); regulation of membrane protein ectodomain proteolysis (20); regulation of elastin catabolic process (1); regulation of proteasomal protein catabolic process (167); regulation of protein catabolic process at presynapse, modulating synaptic transmission (1); regulation of protein catabolic process at postsynapse, modulating synaptic transmission (1); regulation of protein catabolic process in the vacuole (8); regulation of chaperone-mediated autophagy (5); regulation of ubiquitin-dependent protein catabolic process (128)
